Organism: Mus musculus (genes given as human orthologs)
Source: Harmonizome dataset MPO Gene-Phenotype Associations
Set type: phenotype
Association: gene-phenotype associations from phenotyping studies of knockout mice
Measurement: association by various assays depending on phenotype

Genes (105):
ABCG1 ACADVL ACOT11 ACTA1 ADAM12 ADIPOR1 ADIPOR2 AGPAT2 AKT2 AMER1 ANKRD26 APOE ARID5B ARRDC3 ASIP BBS1 BRS3 BSCL2 C3 CACNA1S CAMKK2 CAV1 CBL CDKN1A CDKN1B
CEBPA CEBPB CEBPD CERS6 CIDEA CIDEC CNOT3 CRHR2 CRTC3 CSHL1 CSPG4 DOCK7 DOK1 EDN2 FABP3 FGF21 FGL1 FOXC2 G0S2 GCGR GNAS GPD2 GPR68 GRM1 HADHB
HDC HRH1 HTR2C ITPRID2 KDM3A KL LCLAT1 LEP LEPR LGALS12 LIPA LIPE LPIN1 LRP6 MARK2 MARK3 MARK4 MC2R MC3R MLXIPL MOGAT2 MRAP2 MYOG NCOA3 NIPBL
NOS3 NPY6RP NR2C2 OPA3 PCK1 PDS5A PDS5B PIK3R1 PLIN1 PNN PNPLA2 POU3F2 PPARG PPARGC1A PPARGC1B PRKG1 PRLH RIPK1 RYR1 SC5D SERTAD2 SIK3 SIM1 SRA1 STAG1
TK2 TWIST2 TYK2 UCP1 ZDHHC13

Set: abnormal brown adipose tissue morphology
any structural anomaly of the thermogenic form of adipose tissue that is composed of brown adipocytes (Mammalian Phenotype Ontology, MP_0002971)
Link: http://www.informatics.jax.org/searches/Phat.cgi?id=MP:0002971
